# asphyxiating thoracic dystrophy 2

Organism: Xenopus tropicalis
Source: Alliance of Genome Resources disease annotations
Evidence codes: IEA electronic annotation

An asphyxiating thoracic dystrophy that has material basis in homozygous mutation in the IFT80 gene on chromosome 3q25.

Associated genes (1):
- ift80 (intraflagellar transport 80): implicated via orthology, IEA based on IFT80 (Hsa), Ift80 (Mmu), ift80 (Dre)

Identifier: DOID:0110086
Synonyms: ATD2; short-rib thoracic dysplasia 2 with or without polydactyly; SRTD2
Parent terms: is a asphyxiating thoracic dystrophy; is a autosomal recessive disease
